Metaplastic carcinoma of the breast
Homo sapiens, Enrichr library Rare Diseases AutoRIF ARCHS4 Predictions

Set type: genes associated with a disease
Resource: https://amp.pharm.mssm.edu/geneshot/

Genes (200):
FLII, CCAR2, TBC1D9B, SLC4A2, ATRN, CAPNS1, HUWE1, PKM, PDIA4, NECTIN2, SACK1H, RAI1, COL18A1, MINK1, ATXN7L3, GBF1, FLNA, PTPN23, HDLBP, PTK7, LAMB2, LAMB1, CTNNA1, TJP2, NACC1,
SCRIB, GALNT2, MYOF, GATAD2A, RRBP1, SERINC2, ATN1, PRRC2A, GPR107, AKT1, AP3D1, GTF3C1, MYH9, GPC1, GCN1, ACTN4, LRRC59, IRS1, FBXL19, LMNA, FKBP10, SH3PXD2B, MICALL1, ANKRD52, YAP1,
NOMO2, SNX33, APP, CLUH, ATXN2L, GANAB, CENPB, SELENON, MYO1C, KDM5C, ACTN1, PHRF1, ARHGEF11, RAD23B, TRIO, ITGB5, CERS2, KHSRP, SEC16A, TM9SF3, APLP2, CNOT12, ABCC1, ARFGAP1, NCOR2,
ZC3H7B, VAV2, ADAM9, TM9SF4, CIC, SHC1, JUP, NOMO1, GNB2, LAMC1, SZRD1, PRKCSH, BAG6, HNRNPUL1, APH1A, NFE2L1, TRAF7, ACIN1, MPRIP, ABL1, DAB2IP, CTNND1, MGAT4B, MYO1B, CDC42BPB,
GRINA, SERPINH1, INF2, CAPN1, PRPF8, BCAR1, KIF1C, SLC39A7, CANT1, MLEC, MOGS, UPF1, TTYH3, CHMP4B, SMG5, DAPK3, NIBAN2, SHB, INTS1, PTPA, SEC61A1, SLC12A4, ARHGAP35, CLPTM1, GIPC1,
TMEM63B, BCL9L, HDGF, TPM4, OSMR, SCAF1, DAG1, CD151, STRN4, ERF, AKT1S1, DVL3, SDC1, HNRNPL, CALR, P4HB, PLXNA1, MMP14, SLC7A1, SURF4, CARM1, CDC42EP1, EIF4G1, EIF3B, DLST,
PLXNB2, ITGB1, UBE2Z, LAMP1, NDST1, ADAM15, PTBP1, SMTN, SH3PXD2A, FAM168B, GNB1, INPPL1, CHPF2, EPHB4, YKT6, NUCB1, PLCB3, MRC2, TAOK2, PTPRK, ZDHHC5, CYFIP1, HYOU1, WDR1, KIRREL1,
MAPKAPK2, TRIM28, SEPTIN9, U2AF2, SLC9A1, RAB35, ISY1-RAB43, FAM120A, SKI, ERGIC1, SUPT6H, CEP170B, CHPF, SH3BP4, LRP5, EXT2, NOP9, SDF4, ITPR3, PIEZO1, BLTP2, PCNX3, FLNB, LMNB2, LASP1
